Organism: Mus musculus
Source: miEAA, miRBase Pubmed precursor

microRNAs (7):
mmu-mir-463, mmu-mir-465a, mmu-mir-466a, mmu-mir-467a-1, mmu-mir-468, mmu-mir-470, mmu-mir-471

microRNA set: 15901636
